# Naive Regulatory T cell - Thoracic Thymus

Organism: Homo sapiens
Source: Enrichr library HuBMAP ASCTplusB augmented 2022
Set type: marker genes of a cell type
Resource: https://hubmapconsortium.github.io/ccf-asct-reporter/

Genes (110):
TPRG1 CD200R1 CST7 TC2N NKD1 DENND2D NEDD9 PIM2 CORO1A CYTH4 COMMD6 TGFBR2 TMEM126A PLEKHF1 SYTL3 ZNF791 TNFRSF1B GBP2 CARD16 ADGRE1 IL16 HINT1 PLSCR1 TRAV29DV5 TRADD
IL32 CCR12P CCR7 PHPT1 MRPS21 CD27 SIRPB1 FLT3LG NDUFA11 ISG15 LY9 IL2RB S100A4 MYDGF MPG IRF9 PYCARD NFKBID STAT1 RPL35A CD101 TFB2M IFI6 DNPH1 ADAMTS7P1
MPZL2 FXYD5 LAMTOR2 SH2D2A CASS4 NFU1 AQP3 LY6E SCML4 VNN2 SIT1 HPGD TOX2 CLEC2D DUSP2 SIRPG CTLA4 PBX4 FCMR SOX8 DPEP2 ABCD2 UBE2L6 GCNT4 PLEKHB1
PIK3IP1 TIGIT DNAAF2 PMAIP1 KLRB1 ABLIM1 HOOK1 YPEL2 MSL3 CLDN1 NHP2 PRMT8 TOMM6 GZMM GP5 OLFM2 PYHIN1 AOAH ARID5A TRAF1 IGFLR1 FBLN7 JAML CDC42SE1 ZNF581
BATF GEMIN7 PSMB9 CCR4 HAPLN3 FOXP3 MAOB PSTPIP1 LYPD3 SNAPC2
